regulation of p38MAPK cascade
Mus musculus, miEAA, miRPathDB GO Biological process mature

microRNAs (2):
mmu-miR-186-5p mmu-miR-142a-5p
